Gene set: Liver iron content
Species: Homo sapiens
Database: Harmonizome dataset GWAS Catalog SNP-Phenotype Associations 2025
Link: http://purl.obolibrary.org/obo/OBA_VT0001770
Set type: phenotype
Association: gene-phenotype associations by manual GWAS curation
Measurement: genetic association by data aggregation from genome-wide association and other genetic association studies

Genes (20):
- SCGN (secretagogin, EF-hand calcium binding protein)
- HFE (homeostatic iron regulator)
- H2AC12 (H2A clustered histone 12)
- H2BC11 (H2B clustered histone 11)
- ZNF184 (zinc finger protein 184)
- BTN3A2 (butyrophilin subfamily 3 member A2)
- SCAND3 (SCAN domain containing 3)
- CARMIL1 (capping protein regulator and myosin 1 linker 1)
- H4C15 (H4 clustered histone 15)
- BTN2A2 (butyrophilin subfamily 2 member A2)
- H1-2 (H1.2 linker histone, cluster member)
- BTN1A1 (butyrophilin subfamily 1 member A1)
- KCTD17 (potassium channel tetramerization domain containing 17)
- SLC17A3 (solute carrier family 17 member 3)
- ZNF391 (zinc finger protein 391)
- ZSCAN23 (zinc finger and SCAN domain containing 23)
- OR2B2 (olfactory receptor family 2 subfamily B member 2)
- TRIM27 (tripartite motif containing 27)
- SLC40A1 (solute carrier family 40 member 1)
- ASDURF (ASNSD1 upstream open reading frame)
